ZNF653 (zinc finger protein 653)
Homo sapiens, ChEA3 tissue library, prostate

Content: genes co-expressed with the factor in samples of this tissue

Co-expressed genes (300):
UBE2M, XAB2, NTHL1, GET3, FKBP8, SNTA1, TMED1, PRMT1, PES1, COPE, PIH1D1, GPS1, TAB1, SCYL1, ENKD1, UBXN6, NCAPH2, TRIM28, FARSA, CCAR2, RAD23A, ECSIT, MRPL4, UQCRC1, DBN1,
PARD6A, TOR2A, COASY, RHBDD3, CTB-50L17.10, TARBP2, CCDC22, PCSK4, YJU2, NT5M, RP11-343C2.11, BCL2L12, PEX11G, DDX49, TUT1, NDUFV1, SIRT6, MTA2, CSNK1G2, U2AF2, STUB1, CLPP, TIMM44, RFXANK, DOLPP1,
ATP5MF-PTCD1, GMEB2, FXR2, NELFCD, HACL2, MRPL38, KCTD5, NUBP2, DDX41, CEP131, CCDC124, LENG1, TSSK6, AC002310.11, HNRNPL, ABHD8, PTGES2, MRM3, ZNF777, STARD3, PSMD3, SNAPC2, RNF167, GPX4, FBXW9,
CNTROB, HSPBP1, RPUSD1, SGTA, PKP3, BLVRB, PPAN, RMDN3, RNF126, MIF, SDHAF1, RPL28, REEP4, ADCK2, TCEA2, FOXRED1, CHTF18, MRPL12, STK32C, RANGAP1, ODAD4, LSM14B, POLRMT, TUFM, NLRX1,
CCDC102A, MKS1, SF3B2, GTF2F1, PQBP1, ATP13A1, RPL8, UNC45A, EVI5L, CLUH, THOC6, TAF6L, ELAC2, NR2F6, KATNB1, TMEM147, RIBC1, PNPLA6, HEXIM2, NOC4L, ZNF784, TSNAXIP1, KAT5, VPS37D, ACADS,
PPP2R1A, ZNF282, FASTK, TSSC4, PGLS, PRDX5, DHRS11, SCAND1, PAF1, DUS3L, NT5C3B, TRAPPC1, PCYT2, ZNHIT2, DNAJA3, THOP1, GAS2L1, OXLD1, PFKL, TAFAZZIN, NDOR1, USP39, RBM10, UBL4A, AP2M1,
EXOSC5, THEM6, PYCR1, ESRRA, LSR, ZNF598, GSS, ZFPL1, SMARCD2, MRPS26, POLDIP3, PPP1R35, R3HCC1, GNB2, SENP3, SAC3D1, TACO1, ADRM1, CASTOR1, SSNA1, SH3GL1P3, ERAL1, UCK1, USP5, ZMYND19,
RTF2, AAMP, LRRC45, SCO2, ABCF3, GATD3, TMEM161A, CBX8, CDR2L, P3H4, PPFIA3, FAM174C, SMARCB1, NPAS1, ZNF212, ALKBH2, DEAF1, MRPS34, LMAN2, POR, LRSAM1, DAZAP1, SAFB, RPS16, PDXP,
CDK20, PKN1, DDX54, TRAF4, TRABD, RNF40, ANKRD13B, PUF60, MRPL49, LONP1, HMBS, REXO4, MPG, NAT9, PSMC4, GCHFR, BAD, DCPS, TRIR, ARMC6, GAMT, HCN2, ZNF837, RPS19BP1, FAM50A,
TEDC2, IRAK1, ZNF408, CC2D1A, PPP1R3F, NELFB, PDRG1, ALYREF, TTLL12, NFKBIL1, FBXW5, YIF1A, BRME1, MYBBP1A, TMEM250, MYDGF, AIFM1, DCTN2, TRPT1, STRA13, ZMYND15, JOSD2, HNRNPUL2-BSCL2, CHERP, BABAM1,
MAP2K2, DDA1, TNPO2, ANTKMT, SLC39A3, YIF1B, DPP3, MEPCE, GPR137, NAA10, ZNF668, GRB2, TELO2, ZNF511, PPP4C, SLC25A11, DGCR6L, CDPF1, MRPL17, DDX28, OCEL1, MLST8, ZNF622, UBE2S, ZNF787,
STK11, SLC52A2, ZSWIM3, FBF1, STYXL1, PMM1, MBOAT7, PIERCE1, SLX9, SNRPB, WDR25, UBE2O, STOML2, ELMO3, CCDC106, SH3GL1, POP7, RPA1, ZNF524, USP19, EMC6, ENDOG, NCOA5, MTCP1, TSPAN17
